Organism: Mus musculus
Source: miEAA, miRTarBase mature

microRNAs (2):
- mmu-miR-26a-5p
- mmu-miR-7b-5p

microRNA set: Marcksl1
